Organism: Homo sapiens
Source: ChEA3 tissue library, cervix
Content: genes co-expressed with the factor in samples of this tissue

Co-expressed genes (300):
PHB1, CTDNEP1, MRPS2, MAZ, COX8A, PFN1, PA2G4, MRPL37, SLC25A1P5, NME1, RITA1, RPL18, MYG1, NOB1, RPL8, ECHS1, UBL7, FN3KRP, UBE2M, PRDX5, THAP11, ENDOG, ZNF593, PRDX2, KLHDC3,
MYDGF, RPS5, PELO, SSRP1, COX5A, UBL4A, ERI3, IMP3, POLD2, TUFM, FKBP8, FKBP4, PEMT, PIERCE1, HSPBP1, AC012314.1, AC012314.2, AC012314.3, AC012314.4, AC012314.5, AC012314.6, VKORC1, MANEAL, ITPKA, SAC3D1,
PAGR1, FKBP2, MRPL28, PPP4C, RNF187, NABP2, NDUFA8, LSM4, RPS11, CRIP1, NR2F6, SRM, THAP4, SNTA1, PRELID1, BBLN, COQ9, IDH3G, STUB1, COPS6, MDH2, NUDT1, TRAPPC1, AURKAIP1, MZT2B,
PRPF31, FBL, WBP11, CCDC86, PCBD1, C19orf53, TMEM109, EMC6, MRPS24, MRPL12, CBR1, SIX2, MRPL54, EMD, RBAK-RBAKDN, CDKN2A, MIF, HDGF, AIP, PRPS1, POMGNT2, TAF6, HSD17B10, RPL19, MRPL10,
PRADC1, FURIN, NDUFB10, SPR, SORBS3, SNRPC, DCTPP1, DEXI, ATP5IF1, LMAN2, IMPDH1, POLDIP2, NDUFS6, GADD45GIP1, RTL8A, ERAL1, RHOD, LAGE3, MRPL34, POLR2E, ECSIT, CAPNS1, MRPL43, PSMB6, CDC34,
LY6K, TUBA4A, MRPL36, NDUFB7, PPP1R14B, NRGN, CDIP1, TMEM11, CCDC124, RNF5, UBE2I, MLF2, SSNA1, PSMC3, TSR3, B4GALT2, U2AF2, FLOT2, CUTA, ZNRF2P1, COPE, ATP5MC2, ORAI1, YBX1, COPS7A,
RNF26, NT5DC2, MRPS12, AC112497.1, PTMS, RPL37A, PPP2R5D, CDK5, GET3, BCL7B, RPS16, NOC4L, SEC13, MRPL2, SLC25A6, SURF2, ATP5MF-PTCD1, SNRNP25, SUV39H1, RBM42, PLK1, TUBG1, CCDC51, EIF2AK1, MRPS26,
DOK4, RAD23A, ARL6IP4, RNF126, NELFB, ARF5, SNRPA, BCAT2, CCDC102A, NDUFB11, TRIR, PRDX6, SCAND1, NAXE, TMEM160, DNAAF5, PDXP, MAPKAPK3, MRPS34, BORCS6, GFER, HEBP1, RPS3, CLTA, AGPAT1,
FADD, SNX12, SSR4, PEBP1, AP1S1, DMAC1, COA4, NR1H2, MRPL41, GDPD3, UBA52, GAL3ST2, EMP3, TMED9, VEGFB, MTX1, MTFP1, AC068134.10, LSM2, RPUSD2, RUVBL2, ARF1, RNASEK, GLE1, TLE5,
TCF3, TMEM147, G6PD, RAB1B, RNASEH2A, NFKBIL1, TWF2, BABAM1, SENP3, FAU, TEKT4P2, CARM1, PRDX1, TMUB1, GPKOW, CFAP20, RPL36, JOSD2, PLPPR2, CLPP, CDR2L, SNU13, KCNE5, SF3A1, NICOL1,
METTL13, TEAD4, JMJD8, PCBP1, ATP5MC1, POP7, ISL2, PCBP4, CLTB, NUCB1, PIH1D1, BLVRB, ASB13, EXOSC5, MRPS18A, RPL29, DDX41, FEN1, RPL11, NTHL1, ADISSP, RPL30, ROM1, ZNF580, ELOF1,
EDF1, ADIPOR1, ZBED3, SAMD1, SLC25A23, SPNS1, AC007325.4, GAL, TREX1, TMEM9, PPME1, ZNF358, TESC, ELK1, C1QL1, PFDN6, HOXC13, ATP6V0C, GARIN5A, RPS15, DDX54, PARP1, EXOSC4, ZNF784, TMED1

Transcription factor: NME2 (NME/NM23 nucleoside diphosphate kinase 2)
